# prothrombin deficiency

Organism: Homo sapiens
Source: Rat Genome Database disease ontology annotations
Evidence codes: EXP inferred from experiment; IAGP association of genotype and phenotype; ISO sequence orthology

A thrombophilia that is characterized by bleeding symptoms due to low levels of circulating prothrombin, and has material basis in autosomal recessive inheritance of homozygous or compound heterozygous mutation in the gene encoding coagulation factor II, also known as prothrombin, on chromosome 11p11.

Genes annotated directly (2):
- F2 (coagulation factor II, thrombin): EXP from CTD PMID:3567158; IAGP from ClinVar; IAGP from ClinVar PMID:11154146; 6 more
- F7 (coagulation factor VII): ISO PMID:2810399

Further genes annotated to more specific terms (4):
ATP6AP1, F10, GGCX, VWF

Identifier: DOID:2235
Synonyms: congenital factor II deficiency; factor II deficiencies; factor II deficiency; hypoprothrombinemia; hypoprothrombinemias
Parent terms: is a autosomal recessive disease; is a hemorrhagic disease; is a thrombophilia; is a Inherited Blood Coagulation Disease; is a Coagulation Protein Disorders
Child terms with annotated genes: Congenital Prothrombin Deficiency (6)
